microRNA set: DHRS3
Species: Homo sapiens
Database: miEAA, miRTarBase mature

microRNAs (9):
- hsa-miR-124-3p
- hsa-miR-130b-5p
- hsa-miR-335-5p
- hsa-miR-4719
- hsa-miR-4753-3p
- hsa-miR-6817-3p
- hsa-miR-6873-3p
- hsa-miR-7110-3p
- hsa-miR-92a-3p
